Organism: Rattus norvegicus
Source: Alliance of Genome Resources disease annotations
Evidence codes: IEA electronic annotation

Associated genes (5):
- Eif2b1 (eukaryotic translation initiation factor 2B subunit alpha): implicated via orthology, IEA based on GCN3 (Sce)
- Eif2b2 (eukaryotic translation initiation factor 2B subunit beta): implicated via orthology, IEA based on EIF2B2 (Hsa), GCD7 (Sce)
- Eif2b3 (eukaryotic translation initiation factor 2B subunit gamma): implicated via orthology, IEA based on eif2b3 (Dre)
- Eif2b4 (eukaryotic translation initiation factor 2B subunit delta): implicated via orthology, IEA based on Eif2b4 (Mmu), GCD2 (Sce)
- Eif2b5 (eukaryotic translation initiation factor 2B subunit epsilon): implicated via orthology, IEA based on EIF2B5 (Hsa), Eif2b5 (Mmu), GCD6 (Sce), eif2b5 (Dre)

Disease: leukoencephalopathy with vanishing white matter
A leukodystrophy characterized by variable neurologic features resulting from deficiency in astrocyte maturation, including progressive cerebellar ataxia, spasticity, and cognitive impairment associated with white matter lesions on brain imaging with onset from early infancy to adulthood.
Identifier: DOID:0060868
Synonyms: CACH; CACH/VWM; childhood ataxia with central nervous system hypomyelination; childhood ataxia with central nervous system hypomyelinization; VANISHING WHITE MATTER DISEASE; vanishing white matter leukodystrophy
Parent terms: is a autosomal recessive disease; is a leukodystrophy; is a ovarian disease; is a Leukoencephalopathies
Child terms with annotated genes: leukoencephalopathy with vanishing white matter 5 (1); leukoencephalopathy with vanishing white matter 4 (1); leukoencephalopathy with vanishing white matter 3 (1); leukoencephalopathy with vanishing white matter 2 (1); leukoencephalopathy with vanishing white matter 1 (1)
